Mad-Max complex
Rattus norvegicus, Gene Ontology annotations

A transcriptional repressor complex that consists of a heterodimer of the bHLH-ZIP proteins Mad and Max.

Identifier: GO:0070443
Parent terms: is a RNA polymerase II transcription repressor complex
Aspect: cellular component
Evidence codes: IEA electronic annotation; ISO sequence orthology

Genes annotated directly (4):
- Max (MYC associated transcriptional regulator X): part of, ISO
- Mnt (MAX network transcriptional repressor): part of, ISO
- Mxd1 (max dimerization protein 1): part of, IEA; ISO
- Mxi1 (MAX interactor 1, dimerization protein): part of, ISO
